# Cpapa

Organism: Caenorhabditis elegans
Source: WormBase anatomy annotations

embryonic cell

Genes expressed here (4):
- hcp-3 (Histone H3-like centromeric protein hcp-3): uncertain, WBPaper00005281
- hlh-2 (Helix-loop-helix protein hlh-2): WBPaper00002826
- nhr-2 (Nuclear hormone receptor family member nhr-2): WBPaper00002779
- pal-1 (Homeobox protein pal-1): WBPaper00004499

Genes expressed here: WBPaper00040986 (42):
C25D7.10, C50F7.5, cdc-5L, ceh-21, ceh-41, dhhc-10, die-1, dsl-1, egl-27, elt-1, elt-6, eor-1, F16B12.6, hmg-1.2, lin-26, lir-2, mab-5, mml-1, moe-3, myrf-2, nfyb-1, nhr-171, nhr-23, nhr-25, nhr-49,
nhr-68, nhr-69, nob-1, pbrm-1, pha-4, R144.3, saeg-2, sdz-28, sma-9, sup-37, swsn-7, T22C8.3, tbx-11, tbx-8, tbx-9, tlp-1, vab-7

Identifier: WBbt:0005962
Parent terms: is a embryonic cell
